Ncoa6 (nuclear receptor coactivator 6)
Mus musculus, RegNetwork

Targets (84):
Abca1, Abcb4, Acadm, Agt, Alas1, Ankrd1, Apoa1, Ccn2, Cd36, Cdk8, Cpt1a, Cpt2, Cyp1a1, Cyp4a12a, Cyp4a14, Cyp4a31, Cyp7a1, Ep300, Fabp1, Fabp4, Fads1, Fdft1, Fhl2, G0s2, Glipr1,
Grhl1, Hdac3, Hif1a, Hmgcr, Hmgcs2, Kmt2c, Med1, Med10, Med11, Med12, Med13, Med13l, Med14, Med15, Med16, Med17, Med18, Med19, Med21, Med23, Med25, Med26, Med27, Med30, Med31,
Med4, Med7, Ncoa3, Nfya, Nfyc, Npas2, Pcmt1, Plin2, Pparg, Ppargc1a, Prkdc, Rbbp5, Rnf2, Rxra, Sin3b, Slc27a1, Smarcd3, Sp1, Srebf1, Srebf2, Sult2a6, Sult2a8, Tbl1xr1, Tead3, Tead4,
Tgs1, Tiam2, Tnfrsf21, Trib3, Trp53bp1, Txnrd1, Wwtr1, Xrcc6, Yap1
